Gene list: disorganized retinal layers
Species: Mus musculus (genes given as human orthologs)
Database: Harmonizome dataset MPO Gene-Phenotype Associations
Description: derangement of the pattern of the sheets of cells comprising the optic part of the retina (Mammalian Phenotype Ontology, MP_0001328)
Link: http://www.informatics.jax.org/searches/Phat.cgi?id=MP:0001328
Set type: phenotype
Association: gene-phenotype associations from phenotyping studies of knockout mice
Measurement: association by various assays depending on phenotype

Genes (15):
TTPA SOX2 TP53BP2 HES1 AHR COL2A1 VSX2 ALKBH1 RS1 RORB MCPH1 CCND1 CDKN1B NDP RHO
